Organism: Caenorhabditis elegans
Source: WormEnrichr library GO Biological Process GeneRIF Predicted zscore
Set type: genes predicted for the term from their co-expression with genes already linked to it

Genes (200):
B0353.1, cdc-42, F14B4.1, fbxo-11.2, Y54G11A.9, phac-1, tag-275, F20C5.6, T09B9.1, dlg-1, apb-1, praf-3, B0507.2, T18D3.6, air-1, rin-1, B0286.1, F12F6.1, fath-1, Y69E1A.5, moc-1, let-92, F48E3.2, elp-1, nssp-84,
arx-2, Y119C1B.10, C14C11.7, eya-1, T14B1.1, K09F5.6, hbl-1, coh-1, vhl-1, wdr-20, F52H2.1, lhpp-1, C29E4.11, K04B12.2, nlf-1, C33D9.6, Y52B11A.3, egl-26, B0393.7, tsp-20, gtf-2H3, nra-3, lin-26, C26B9.6, unc-84,
D2024.5, mlp-1, cfap-20, ttbk-7, bath-43, T23B3.2, ldb-1, hmp-1, C24H10.2, C06A6.2, F53B3.5, F02D10.6, tol-1, cam-1, gras-1, set-19, F26F12.4, F38B6.6, dyf-7, rab-14, ife-4, set-20, lmd-1, eva-1, atf-6,
arl-8, sam-4, W06D11.1, gtf-2E1, sec-12, C04B4.2, vps-29, rilp-1, nhr-20, ZK484.3, hsb-1, zipt-11, osg-1, F46G11.4, F13H10.5, blos-4, cey-1, Y75D11A.3, lsy-22, atf-2, gfl-1, cyb-2.2, C09G9.1, ftt-2, Y48G1C.12,
R09F10.3, tag-321, let-526, ZK829.9, cap-1, mlc-5, C49C3.6, C09F5.1, unc-97, hmr-1, F52D10.2, ccz-1, clc-7, W05F2.3, Y50D4C.6, cyy-1, rhgf-2, tsp-17, apl-1, picc-1, mtcl-1, Y57G11C.33, mrpl-17, ceh-58, daf-19,
C11E4.6, prkl-1, R09F10.8, F54B11.5, grdn-1, C13F10.1, T09B4.5, ceh-48, tram-1, unc-120, sax-3, snap-1, cyk-7, nhr-12, ced-4, cutl-28, W06D11.3, elt-6, spn-4, F47G4.4, set-33, ark-1, somi-1, pch-2, clc-5,
sup-12, csk-1, R04B5.6, F26A1.1, plp-1, pos-1, rnf-121, dpy-10, F36D4.5, mig-2, hsp-12.1, pqn-73, noca-1, ZK287.1, sel-12, pbs-7, F48A11.4, tag-273, mvb-12, mrpl-34, mel-11, lron-12, ifa-3, tbce-1, F35D2.3,
T20F5.4, gei-13, pigc-1, T23F11.4, T15B12.1, pat-9, aps-2, W06A7.4, zag-1, toca-1, R03G5.6, mbk-2, calm-1, C05E11.3, srlf-15, cdh-9, Y69H2.1, nab-1, cwn-2, mfsd-10, sdn-1, flcn-1, aqp-2, ric-3, chts-1

Set: protein depolymerization (GO:0051261)
